Organism: Homo sapiens
Source: Harmonizome dataset HPO Gene-Disease Associations
Set type: phenotype
Association: gene-phenotype associations by mapping disease genes to disease phenotypes
Measurement: association by data aggregation

Genes (17):
EIF2B3 TYROBP EIF2B5 LMNB1 GRN HTT ATP7B PLA2G6 PSEN1 EIF2B2 EIF2B4 EIF2B1 TREM2 CHMP2B MAPT PRNP VPS13A

Gene list: personality changes
An abnormal shift in patterns of thinking, acting, or feeling. (Human Phenotype Ontology, HP_0000751)
Link: http://compbio.charite.de/hpoweb/showterm?id=HP:0000751
